Organism: Caenorhabditis elegans
Source: WormEnrichr library GO Biological Process 2018
Set type: genes annotated to a Gene Ontology biological process

Genes (29):
aat-1, aat-2, aat-3, aat-4, aat-5, aat-6, aat-7, aat-8, aat-9, atgp-1, atgp-2, F13H10.3, F21D12.3, inpp-1, R02F2.8, skat-1, slc-36.1, slc-36.2, slc-36.3, slc-36.4, slc-36.5, snf-11, unc-26, unc-47, Y18D10A.23,
Y32F6A.4, Y4C6B.2, Y51F10.4, Y59H11AR.4

Gene list: amino acid transport (GO:0006865)
